Organism: Caenorhabditis elegans
Source: Gene Ontology annotations
Aspect: biological process
Evidence codes: IGI genetic interaction; IMP mutant phenotype

Genes annotated directly (1):
- natc-1 (Protein MAK10 homolog): involved in, IGI with daf-16 PMID:25330323; IGI with haly-1 PMID:25330323; IMP PMID:25330323

Further genes annotated to more specific terms (2):
cdf-1, pcs-1

GO term: stress response to zinc ion
Any process that results in a change in state or activity of a cell or an organism (in terms of movement, secretion, enzyme production, gene expression, etc.) as a result of a disturbance in organismal or cellular homeostasis caused by a zinc ion stimulus.
Identifier: GO:1990359
Synonyms: response to zinc ion stress
Parent terms: is a response to zinc ion; is a stress response to metal ion
Child terms with annotated genes: detoxification of zinc ion (2)
